ZNF678
Homo sapiens, miEAA, miRTarBase mature

microRNAs (104):
- hsa-miR-1225-5p
- hsa-miR-1229-5p
- hsa-miR-124-3p
- hsa-miR-1277-5p
- hsa-miR-1305
- hsa-miR-130a-3p
- hsa-miR-130b-3p
- hsa-miR-137-3p
- hsa-miR-142-3p
- hsa-miR-145-5p
- hsa-miR-1468-3p
- hsa-miR-146a-3p
- hsa-miR-154-5p
- hsa-miR-155-5p
- hsa-miR-18a-5p
- hsa-miR-18b-5p
- hsa-miR-2467-3p
- hsa-miR-2681-3p
- hsa-miR-301a-3p
- hsa-miR-301b-3p
- hsa-miR-3065-5p
- hsa-miR-31-5p
- hsa-miR-3152-3p
- hsa-miR-3187-3p
- hsa-miR-335-5p
- hsa-miR-3529-3p
- hsa-miR-3613-3p
- hsa-miR-3666
- hsa-miR-3668
- hsa-miR-3678-3p
- hsa-miR-3688-5p
- hsa-miR-371a-5p
- hsa-miR-3909
- hsa-miR-3925-3p
- hsa-miR-3926
- hsa-miR-3935
- hsa-miR-3936
- hsa-miR-3941
- hsa-miR-421
- hsa-miR-4295
- hsa-miR-4432
- hsa-miR-4435
- hsa-miR-4474-3p
- hsa-miR-4522
- hsa-miR-454-3p
- hsa-miR-4639-5p
- hsa-miR-466
- hsa-miR-4671-3p
- hsa-miR-4672
- hsa-miR-4701-5p
- hsa-miR-4714-5p
- hsa-miR-4731-3p
- hsa-miR-4735-3p
- hsa-miR-4801
- hsa-miR-491-3p
- hsa-miR-493-3p
- hsa-miR-5000-5p
- hsa-miR-506-3p
- hsa-miR-5195-3p
- hsa-miR-545-5p
- hsa-miR-548aa
- hsa-miR-548ac
- hsa-miR-548aj-5p
- hsa-miR-548ap-3p
- hsa-miR-548aw
- hsa-miR-548bb-3p
- hsa-miR-548d-3p
- hsa-miR-548f-5p
- hsa-miR-548g-5p
- hsa-miR-548h-3p
- hsa-miR-548l
- hsa-miR-548n
- hsa-miR-548s
- hsa-miR-548t-3p
- hsa-miR-548u
- hsa-miR-548x-5p
- hsa-miR-548z
- hsa-miR-555
- hsa-miR-5582-5p
- hsa-miR-5586-3p
- hsa-miR-5700
- hsa-miR-580-3p
- hsa-miR-582-5p
- hsa-miR-586
- hsa-miR-588
- hsa-miR-590-5p
- hsa-miR-605-5p
- hsa-miR-6073
- hsa-miR-6079
- hsa-miR-664a-3p
- hsa-miR-671-5p
- hsa-miR-6809-5p
- hsa-miR-6828-5p
- hsa-miR-6852-3p
- hsa-miR-7108-5p
- hsa-miR-7159-5p
- hsa-miR-7161-5p
- hsa-miR-759
- hsa-miR-766-3p
- hsa-miR-769-5p
- hsa-miR-7852-3p
- hsa-miR-889-3p
- hsa-miR-891a-3p
- hsa-miR-96-3p
